Organism: Rattus norvegicus
Source: Alliance of Genome Resources disease annotations
Evidence codes: IEA electronic annotation

Associated genes (1):
- Htr2a (5-hydroxytryptamine receptor 2A): implicated via orthology, IEA based on HTR2A (Hsa)

Disease: bruxism
A sleep disorder that involves involuntarily grinding or clenching of the teeth while sleeping.
Identifier: DOID:2846
Synonyms: bruxism - teeth grinding; teeth grinding; teeth grinding disorder; teeth grinding disorders
Parent terms: is a tooth disease; is a sleep disorder
